# Sphingosine 1-phosphate (S1P) pathway

Organism: Mus musculus
Source: NCI-Nature Pathway Interaction Database, Enrichment Map gene sets
Note: members projected from human orthologs

Genes (21):
Gna13 Gna15 Sphk2 Gna14 S1pr5 Gnai1 Abcc1 Gnai3 Sgpp1 Gnai2 Gna11 Sgpl1 S1pr4 S1pr3 Sphk1 S1pr1 S1pr2 Gnao1 Gnaq Gna12 Gnaz
